GO term: sinoatrial valve development
Species: Sus scrofa
Database: Gene Ontology annotations
Description: The progression of the sinoatrial valve over time, from its formation to the mature structure.
Identifier: GO:0003172
Synonyms: SA valve development
Parent terms: is a heart valve development
Child terms with annotated genes: sinoatrial valve morphogenesis (1)
Aspect: biological process
Evidence codes: IEA electronic annotation

Genes annotated directly (1):
- SHOX2 (SHOX homeobox 2): involved in, IEA

Further genes annotated to more specific terms (1):
MEF2C
